Gene set: KYAE-1
Species: Homo sapiens
Database: Harmonizome dataset COSMIC Cell Line Gene CNV Profiles
Description: cell line derived from -666 (Catalogue of Somatic Mutations In Cancer)
Set type: cell line
Association: gene-cell line associations by copy number variation of gene across cell lines
Measurement: copy number variation by microarray

High copy number (161):
KRT20, KRT32, KRT35, KRTAP3-1, KRT40, KRTAP3-2, KRTAP3-3, KRT19, KRT12, KRT13, KRT14, KRT15, KRT23, KRT9, KRTAP4-11, KRTAP4-9, KRTAP4-7, KRTAP4-8, KRTAP1-1, KRTAP2-1, KRTAP1-4, KRT36, KRTAP1-5, KRT39, KRTAP1-3,
KRTAP4-6, KRTAP4-3, KRT17, KRT16, KRTAP4-4, KRTAP4-2, KRTAP4-1, KRTAP4-12, NME1-NME2, KRTAP9-1, KRTAP4-5, EIF1, NME1, EPN3, NME2, KRT38, P3H4, LOC100505782, MBTD1, KRT42P, GAST, KRT37, KRT31, CACNA1G-AS1, HAP1,
SPATA20, KRTAP9-2, KRT28, JUP, CACNA1G, KRT33A, KRTAP9-4, KRTAP9-8, KRTAP9-9, KRTAP29-1, TNS4, KRTAP16-1, TOP2A, KRT34, GJD3, KRTAP9-3, KRT10, KRT24, KRT27, KRT222, KRT26, IGFBP4, KRT25, SMARCE1, KRTAP17-1,
KRT10-AS1, ABCC3, ANKRD40CL, TOB1-AS1, ANKRD40, TOB1, CCR7, LUC7L3, SPAG9, WFIKKN2, SOCS7, CDC6, GPR179, RARA, RPL23, LASP1, LASP1NB, ARHGAP23, MIR4734, SPMAP1, EPOP, SRCIN1, MIR4726, MLLT6, SNORA21,
MIR4727, CISD3, PCGF2, WIPF2, RAPGEFL1, FBXO47, PIP4K2B, PSMB3, LRRC37A11P, CWC25, MSL1, CASC3, LOC100131347, NR1D1, ARL5C, PLXDC1, STAC2, CACNB1, RPL19, TSHZ3, THRA, ZNF536, POP4, PLEKHF1, MED24,
SNORD124, FBXL20, C19orf12, CSF3, MIR3194, PSMD3, MED1, VSTM2B, ATP9A, SALL4, LOC284395, CCNE1, URI1, NFATC2, LRRC3C, GSDMA, ORMDL3, GSDMB, CDK12, ZPBP2, NEUROD2, PPP1R1B, STARD3, PNMT, TCAP,
PGAP3, MIEN1, MIR4728, ERBB2, GRB7, IKZF3, KRTAP2-4, KRTAP2-3, KRTAP2-2, KRTAP9-6, KRT33B

Low copy number (9):
- GPR150 (G protein-coupled receptor 150)
- ARSK (arylsulfatase family member K)
- BLTP1 (bridge-like lipid transfer protein family member 1)
- CDC73 (cell division cycle 73)
- CDH3 (cadherin 3)
- PSG9 (pregnancy specific beta-1-glycoprotein 9)
- CDH1 (cadherin 1)
- PSG4 (pregnancy specific beta-1-glycoprotein 4)
- LOC284344 (uncharacterized LOC284344)
